Organism: Aspergillus nidulans FGSC A4
Source: Gene Ontology annotations
Aspect: cellular component
Evidence codes: IEA electronic annotation

Genes annotated directly (1):
- ANIA_11058 (uncharacterized protein): located in, IEA

Further genes annotated to more specific terms (3):
- ANIA_00300 (asparaginase ahrA)
- ANIA_00564 (putative histidine acid phosphatase)
- ANIA_11111 (histidine phosphatase family protein)

GO term: periplasmic space
The region between the inner (cytoplasmic) and outer membrane (Gram-negative Bacteria) or cytoplasmic membrane and cell wall (Fungi and Gram-positive Bacteria).
Identifier: GO:0042597
Synonyms: periplasm
Parent terms: is a cellular anatomical structure; part of extracellular region
Child terms with annotated genes: cell wall-bounded periplasmic space (3)
